Organism: Homo sapiens
Source: Harmonizome dataset DISEASES Text-mining Gene-Disease Association Evidence Scores
Set type: disease
Association: gene-disease associations from automated text-mining of biomedical literature
Measurement: association by text-mining

Genes (7):
CYP21A2, RUNX2, BGLAP, JUN, PLG, PTGS2, VEGFA

Set: alveolar periostitis
